Organism: Homo sapiens
Source: Harmonizome dataset Pathway Commons Protein-Protein Interactions
Set type: interacting protein
Association: protein-protein associations from low-throughput or high-throughput protein-protein interaction data
Measurement: association by data aggregation

Genes (364):
UBA1, SGTA, FKBP5, COPS8, RAB5C, CAPG, NUDC, HSP90AA1, PIP4K2C, HUWE1, FIG4, RAB5B, ARRB1, HMGB1, CFL1, RSU1, ACSL4, PDIA3, RADX, KNTC1, ILF3, CEP72, VSNL1, NSFL1C, AIMP1,
CDK4, SEPTIN9, ATP6V1B2, PLEK2, MYO1F, COASY, PDXK, PPIA, RPS7, IKBKB, ANXA7, IKBKG, COG6, BZW1, LGALS4, DNAJB6, MCM4, GPA33, PPP5C, MBOAT7, CUL1, PYGB, UBC, TTC39B, AGO2,
AURKB, FKBP4, MYO1E, NR3C1, DSTN, FASN, TUBGCP2, MCMBP, PTPN14, MYL6, ENO1, HELZ, SPTBN1, CSE1L, KIAA0753, BABAM2, CDK1, RAB11A, AP1B1, ARAF, RAB10, PRPS2, PRDX1, SNTB1, TPT1,
UBXN1, STAT3, AP3S1, COPG1, SPTAN1, RAC1, CDK11A, SURF4, OFD1, FANCI, RAF1, RPAP3, KIRREL1, CAPZA2, MET, SCP2, TLN1, COPB1, PPIB, STARD10, DTYMK, PLS1, UNC45A, GAPDH, ABL2,
CEP85, CTTN, PDCD2, FLNC, MYL12B, TTC4, CLTC, SGPL1, NUDCD3, STRN3, MX1, BPNT1, PNPLA2, NEDD4, DDOST, TARS2, VPS35, USP19, TUBA1A, CCDC47, TMOD4, ARHGAP1, COPS7B, SKP1, STK3,
PFKM, ACACA, RAB7A, MYH9, LATS2, EIF3A, EXOC4, ANKMY2, CBS, FANCD2, UTRN, SMYD3, SRP14, COPS7A, SERBP1, PAICS, SEPTIN7, DNAAF5, AIP, CHORDC1, NPM1, ACSS2, DRG1, ST13P4, YIPF5,
RACK1, DCTN2, XPOT, ACSL3, MYH11, STUB1, PTER, UNK, DNAJC7, FUBP3, PHGDH, BAG6, FKBP1A, OXSR1, TKFC, ARCN1, STT3B, NUP98, SUPT16H, LTN1, CAPZA1, TEDC1, XPO1, PFKP, SAV1,
AGO1, CUL3, CNTROB, ALYREF, NPC1, COPG2, AMOT, HSP90AB1, COPA, PCM1, MINPP1, NYNRIN, EZR, PIBF1, COG1, ANXA11, MAP7, PPID, FNTB, ELMO1, COPS5, CYFIP1, MSN, HNF4A, SEC23A,
PCBP1, PLCD3, ANPEP, EPB41L2, SYNE2, CNNM3, TMPO, CD9, PFKL, NADSYN1, ACTN1, SERPINB1, CASP3, PYGL, TMEM259, IPO5, SNX2, ARF1, FKBPL, HM13, TNPO1, SEC16A, STIP1, DNM2, ECPAS,
EFHD2, CDC37L1, CCDC22, TTC9C, SMG1, SEC61A1, ANXA2, ARFGEF2, CLTA, COPS3, FBXW7, STING1, KIF5B, OLA1, STAT1, GDI1, GNE, UBE2O, LSM7, STT3A, ACTB, ASAH1, HDAC6, TNRC6B, PUM1,
TPM3, PCNA, AGR2, PTGES3, MAPK8, WDR11, COPB2, ILK, LAP3, FLNA, XPO5, LDHA, COPZ1, MYO1C, KIFBP, MYO1B, SLC39A14, CDC37, VAC14, ATP6V1H, RAC2, KIF7, TOMM34, DYNC1H1, CUL4A,
COG4, NCKAP1, MYH14, ACTG1, IQGAP1, XPO7, SEPTIN2, NTPCR, DNAJB1, ESYT1, RCC2, PKM, SNTB2, HNRNPM, ACTA2, ABCC1, CLTCL1, CACYBP, EHD1, SERPINB6, ZW10, MYO6, PRKCA, CAPZB, NAP1L1,
CES2, OSBP, RAE1, FER, COPS2, RBX1, TNRC6A, KLC4, RAB11B, EIF4ENIF1, IPO4, PATJ, TBK1, SUGT1, IGF2BP2, FUBP1, RNF7, RAN, COPS4, IQGAP2, CUL2, TP53I3, TAGLN2, EGLN1, IRAK1,
CLPTM1L, FLNB, PKP4, ALG13, PLIN3, IQGAP3, PFKFB2, AHSA1, UBQLN1, SRP72, CDK9, KPNB1, MYL6B, STK4, C11orf58, MROH1, PRKDC, CAND1, LRRC40, MAPK3, UPF1, CCDC138, ARHGDIB, MVB12A, TALDO1,
SET, COPS6, GPN1, BZW2, TRIM28, LASP1, PPP2R1A, G6PD, PLA2G4A, MIA3, PDCD6, CHUK, CPEB4, SRP68

Set: GLMN
glomulin, FKBP associated protein. This gene encodes a phosphorylated protein that is a member of a Skp1-Cullin-F-box-like complex. The protein is essential for normal development of the vasculature and mutations in this gene have been associated with glomuvenous malformations, also called glomangiomas. Alternatively spliced variants that encode different protein isoforms have been described but the full-length nature of only one has been determined. [provided by RefSeq, Jul 2008] (NCBI Entrez Gene Database, 11146)
Link: http://www.ncbi.nlm.nih.gov/gene/11146
